Organism: Mus musculus
Source: MSigDB 2026.2.Mm, BioCarta pathways

Members (11):
Il4, Jak3, Akt1, Grb2, Jak1, Il2rg, Il4ra, Stat6, Shc1, Irs1, Rps6kb1

Gene list: BIOCARTA_IL4_PATHWAY
IL 4 signaling pathway. Interleukin 4 (IL-4) is a cytokine that can lead to development of Th2 cells. The 140 kD IL-4 Receptor (CD124) is found on many cell types, even those of non-hematopoietic origen. The receptor is formed from two chains: IL-4R(alpha) and the IL-2R gamma chain (CD132). Primary signaling is through the JAK/Stat6 pathway and MAPKs.
